# StemCell_Chang10_30genes

Organism: Homo sapiens
Source: GeneSigDB
Tissue: Stem Cell
Study organism: Human
Platform: affy_U133A
Source paper: PMID 20215521, SuppTable21

Supplementary Table 2. List of genes commonly down-regulated in at least two resistant cell lines and re-activated by 5-Aza-dC

Genes (30):
ADM, AL928654.7, ALCAM, B4GALT1, C4BPB, CALR, CDA, CES1, CTSB, DUSP1, FSTL3, G0S2, IGFBP4, KLF4, KRT8, LAMB3, MAFF, MAP7, MCAM, OPN3, PSMB9, PTGS1, QPRT, RHOB, S100P,
SAT1, SOD2, TCIM, TM4SF1, TUBB2A
